Organism: Homo sapiens
Source: Enrichr library Jensen TISSUES
Set type: genes or proteins expressed in a tissue or cell type
Resource: http://tissues.jensenlab.org/

Genes (18):
- CALR3 (calreticulin 3)
- CCDC54 (coiled-coil domain containing 54)
- DCXR (dicarbonyl and L-xylulose reductase)
- FETUB (fetuin B)
- GLIPR1L1 (GLIPR1 like 1)
- GLIPR1L2 (GLIPR1 like 2)
- MIF4GD (MIF4G domain containing)
- PAEP (progestagen associated endometrial protein)
- PCSK4 (proprotein convertase subtilisin/kexin type 4)
- PDILT (protein disulfide isomerase like, testis expressed)
- PKDREJ (polycystin family receptor for egg jelly)
- POMZP3 (POM121 and ZP3 fusion)
- PZP (PZP alpha-2-macroglobulin like)
- TECTA (tectorin alpha)
- TECTB (tectorin beta)
- TSACC (TSSK6 activating cochaperone)
- ZPBP (zona pellucida binding protein)
- ZPBP2 (zona pellucida binding protein 2)

Set: Zona_pellucida
